Set: Anti-Longevity genes
Species: Podospora anserina
Database: GenAge model organisms

Genes (1):
- PODANS_6_5980 (uncharacterized protein): manipulation: lifespan increase up to 18%
